Organism: Homo sapiens
Source: ChEA3 tissue library, other lower GI
Content: genes co-expressed with the factor in samples of this tissue

Co-expressed genes (300):
STAG1, ZNF644, CAND1, AQR, MED13, SNX13, ATF7IP, ARID2, PDS5A, DYRK1A, LRP6, SP3, DOP1A, PPIP5K2, DMXL1, SMCHD1, RLF, RLIM, N4BP2, DENND4C, ICE1, HECTD1, MKLN1, TRAPPC11, CLASP2,
ARHGAP5, ZNF148, RICTOR, BMPR1A, NHLRC2, ZNF518B, FBXL4, ATP7A, UBR1, DICER1, XPO4, BRWD1, PHF3, BLTP1, RIF1, UBE3A, LATS1, TBL1XR1, RNF169, UBR3, BRAF, ZC3H11A, ZNF638, WAPL, SCAF8,
NCBP1, BRWD3, TRPM7, TOPBP1, ERBIN, TPP2, MATR3, CHD1, ZNF12, TOGARAM1, MIB1, ARFGEF1, RBM12, SMAD4, EPC2, RAPGEF2, LNPEP, ACAP2, RALGAPA1, JMJD1C, MSH6, USP24, ZBED6, LTN1, RAB3GAP2,
PIK3C2A, ATAD2B, PGAP1, TPR, ZNF484, ZNF776, MAP2K4, ZNF207, PPP6R3, STAG2, LIN7C, FER, ZBTB37, HACE1, SENP6, ZFP62, ZFX, ATE1, ARL5A, RP11-536C10.3, SPRED1, TRIP12, PHC3, MON2, RC3H1,
ASH1L, RASA1, CAPN7, USP33, CLOCK, CSDE1, MED23, KLHL15, RELCH, RB1CC1, ZYG11B, SETX, PCM1, CDK13, ZMYM2, ARHGAP12, DIS3, TRAPPC8, ZNF45, ZFYVE9, ZBTB44, CDK17, SOS1, HNRNPLL, MGA,
NUP133, NF1, TET2, KLHL11, USP34, USP37, VPS54, PIK3C3, PANK3, UBR5, RGPD6, SOS2, RAPGEF6, AHCTF1, AKAP11, NCKAP1, BLTP3B, SKIC3, TRIP11, RYK, SPG11, RANBP2, PTPN4, ANKRD50, PIK3CA,
FBXO38, MARCHF7, MAP3K7, ZNF451, ARL5B, ZNF594, OTULIN, ZNF678, UBE4A, SPAG9, ZNF780B, QSER1, PCNX4, SETD2, SCFD1, MRPS30, KIDINS220, TENT2, ZBTB41, OPA1, ATG2B, GPAM, PTBP2, ZFR, APC,
LIN54, SPAST, SCYL2, CLTC, SLC35F5, PTAR1, NIPBL, ATF2, SMAD2, DCP2, MEX3C, IPO11, ERCC6, NUP160, CHML, NUP58, WASHC4, CEP120, EIF4B, TASOR2, TNKS, PRDM5, RTTN, RABEP1, AVL9,
RBM27, UBA6, NCOA2, DZIP3, ZDHHC21, NRIP1, DENND4A, BMPR2, ZDBF2, FGD6, UBR2, PJA2, RO60, NUP205, PHF20L1, POU2F1, FNIP1, GPBP1, APAF1, WDR36, HBS1L, AC092881.1, AFF4, VCPIP1, NPAT,
ALS2, CEP192, BIVM-ERCC5, CUL3, TOP2B, FEM1B, BRD10, ZMYM4, FBXO30, SMARCAD1, DHX15, ZNF227, RBM12B, STRN, TMEM106B, ATP11B, TRIM33, MALT1, HCFC2, DIP2B, REPS1, ZNF17, POLA1, SMAD5, ZNF91,
PIK3R4, ITCH, MAP4K3, MORC3, ZNF81, CACUL1, RHOT1, PCF11, ZSCAN30, ATM, MAB21L3, TASOR, DNAJC13, KLF12, G3BP1, UHRF2, TAS2R15P, DLG1, PGM3, HEATR5B, EPG5, CCDC88A, XRCC5, KPNA4, KNTC1,
RPS6KC1, SF3B1, TAS2R64P, CRYBG3, CD47, ARHGAP19, ZBTB11, GNAI3, ANAPC1, LEMD3, PRKCI, RC3H2, KIF5B, EIF4G2, MARCHF6, MLH3, RAP2A, DCUN1D1, ZC3H12C, SEC24B, SP4, DCLRE1A, HECTD2, SAMTOR, HYCC1

Transcription factor: ZZZ3 (zinc finger ZZ-type containing 3)
